ZNF239 (zinc finger protein 239)
Homo sapiens, ChEA3 tissue library, osteoblast

Content: genes co-expressed with the factor in samples of this tissue

Co-expressed genes (299):
SRPRA, HSPA5, MSTO1, TMEM214, SLC39A7, RRBP1, SLC35A2, REP15, YARS1, PPP1R18, SLC7A1, FTSJ1, SCAMP3, ARFGAP1, FBXO16, PDCD11, DHDDS, DNAJC11, QSOX2, GOLGA2P10, ERCC2, HYOU1, TBL2, NDEL1, UBE2Z,
PPRC1, MLPH, DOCK10, ENTPD6, GBF1, MORC2, TPD52L2, GORASP2, MICAL2, PHAF1, FHL3, XBP1, RPN2, GPT2, OTUB2, SPRED3, ZNF202, GARS1, SLC38A12, PROSER1, SELPLG, BICD1, ELOVL1, EIF4G1, GALNT3,
ACTN1, BET1L, CNDP2, KMT5A, OGFOD1, CDC42SE1, SEC61A1, NSUN2, IPO4, CSNK2A1, HBEGF, PRAF2, SCAMP2, MOGS, RASA1, SUPT6H, MAN1B1, SLC20A1, RNF216P1, PMM2, HMGXB3, CDH2, LRRFIP1P1, DGCR8, PDIA6,
RUSC2, COX10, NFYA, HECTD3, CYB5D1, CTH, CELSR1, USP32P3, EPS15L1, GLIPR1, CHAC1, LRRC8B, ITGA5, C8orf48, RTL9, TEX261, SEC16A, PCED1B, ATP13A2, FAM156B, LLNLF-173C4.1, DCSTAMP, KIF3C, SH2B3, COL6A1,
MSTO2P, SPRYD3, SYVN1, CAPZB, KRT8P12, ANKRD52, MPP3, MED8, KCTD5, NRBP1, HK1, HNRNPA1P59, ABCF2, RP11-147K6.2, MSL3, SPOCD1, DPAGT1, ARHGAP1, AGK, NOL6, UBE2QL1, TOB2P1, ENPP1, CLINT1, PIAS3,
TMEM233, FAM53A, NPPA, IGHMBP2, MRAS, NARS1, PITRM1, NDUFS2, MAP7D1, PLOD3, DLEU7, COPB2, PJA1, TSLIG3A, KDELR3, TPM1, ARHGAP39, POFUT1, SMG9, NOMO2, FAM234A, POFUT2, SRP54, FAM86C1P, CSRNP2,
SRPRB, BHLHA15, VARS1, TPI1P2, MAGED1, ARCN1, NOP2, ABCB8, AADAT, RCN1, EARS2, GMPPA, COLGALT1, MYBBP1A, CHST10, KRTAP1-1, ENC1, KIF21A, PYCR1, PAFAH2, RCN3, CAP1, MARS1, ZNF697, ADAMTS14,
E2F3, C2CD2L, VAX2, PIGO, F2RL1, MT-ATP6, MT-CO3, SEMA7A, SLC31A1, BAALC, FERMT1, POLR3D, WIZ, ESYT1, PUM3, SUPT20H, NCLN, RP11-34P13.15, SLC27A4, CEP170B, GS1-124K5.12, ZNF142, KLC2, UBAP2L, IPO13,
MT-CO2, ZNF777, PGAM1P7, INTS6L, DPH2, GOT1, KDM4A, FKBP10, ZNF155, SELENOS, NCKAP5L, PHF23, WNT5B, ACTR3, DAP, UBASH3B, GJB2, JRKL, PCK2, H1-9P, SLC41A1, CAPN2, WDR1, C11orf24, HLA-DRB3,
AP4B1, P3H3, SRF, CARS1, GDI1, GPAT4, PPIB, HAS2, LRRC59, TTC4, PDIA3, FMNL3, PLA2G5, TFG, YKT6, SEC16B, CTLA4, KRT79, MT-ND6, SLC29A3, MED14, RP11-703I16.3, CKAP4, C1QTNF9B, IGLV1-51,
AP3D1, GPR75, SEC23B, SLC9A1, TAGLN, CEP41, GANAB, PIP4K2C, CTHRC1, STX1A, DROSHA, IL36R, BCAR3, TXNDC5, NECAP1, AC104076.2, APCDD1L, SESN2, PLAC8L1, POM121, TRIM39, MATCAP1, IRX3, HIRA, RP11-495P10.9,
STT3A, P3H4, SPDYE3, LARS2, POMGNT1, MYC, LINC02693, RIPOR1, ZSCAN9, ATXN2L, PPP2R2A, MED15P6, CCDC158, ANKRD11, XPO6, NACC1, KDELR2, SEC23IP, SSR1, NHLRC1, ZNF408, YIF1A, ADCK1, HM13
